Organism: Homo sapiens
Source: miEAA, NPInter precursor

microRNAs (1):
hsa-mir-98

microRNA set: ST3GAL6
